Gene set: acetyltransferase activity (GO:0016407)
Species: Caenorhabditis elegans
Database: WormEnrichr library GO Molecular Function 2018
Set type: genes annotated to a Gene Ontology molecular function

Genes (9):
- F54E7.9 (N-terminal methionine N(alpha)-acetyltransferase NatE)
- gna-1 (Glucosamine 6-phosphate N-acetyltransferase)
- gna-2 (glucosamine-phosphate N-acetyltransferase)
- anat-1 (N-acetyltransferase domain-containing protein)
- T10B5.4 (N-acetyltransferase domain-containing protein;aralkylamine N-acetyltransferase)
- D2023.4 (Thialysine N-epsilon-acetyltransferase)
- F40F4.7 (N-terminal methionine N(alpha)-acetyltransferase NatE)
- R13D11.4 (N-acetyltransferase domain-containing protein;aralkylamine N-acetyltransferase)
- dbt-1 (Lipoamide acyltransferase component of branched-chain alpha-keto acid dehydrogenase complex, mitochondrial)
